Organism: Homo sapiens
Source: DisGeNET, curated associations
Class: Disease or Syndrome

Associated genes (130):
- DMD (dystrophin): score 0.70; CTD, GENOMICS_ENGLAND; 3 papers
- MYBPC3 (myosin binding protein C3): score 0.70; CTD, GENOMICS_ENGLAND; 1 papers
- PLN (phospholamban): score 0.70; CLINGEN, GENOMICS_ENGLAND; 18 papers
- TNNT2 (troponin T2, cardiac type): score 0.70; CTD, GENOMICS_ENGLAND; 2 papers
- TNNI3 (troponin I3, cardiac type): score 0.69; CTD, GENOMICS_ENGLAND; 1 papers
- DES (desmin): score 0.60; GENOMICS_ENGLAND; 1 papers
- TNF (tumor necrosis factor): score 0.60; CTD; 1 papers
- SGCD (sarcoglycan delta): score 0.58; CTD, GENOMICS_ENGLAND; 2 papers
- CRYAB (crystallin alpha B): score 0.50; GENOMICS_ENGLAND; 0 papers
- DSP (desmoplakin): score 0.50; GENOMICS_ENGLAND; 0 papers
- EMD (emerin): score 0.50; GENOMICS_ENGLAND; 0 papers
- LAMP2 (lysosome associated membrane protein 2): score 0.50; GENOMICS_ENGLAND; 0 papers
- MYH7 (myosin heavy chain 7): score 0.50; GENOMICS_ENGLAND; 1 papers
- PKP2 (plakophilin 2): score 0.50; GENOMICS_ENGLAND; 0 papers
- TAFAZZIN (tafazzin, phospholipid-lysophospholipid transacylase): score 0.50; GENOMICS_ENGLAND; 0 papers
- TTN (titin): score 0.50; GENOMICS_ENGLAND; 0 papers
- TTR (transthyretin): score 0.50; GENOMICS_ENGLAND; 2 papers
- PRKAG2 (protein kinase AMP-activated non-catalytic subunit gamma 2): score 0.50; GENOMICS_ENGLAND; 0 papers
- VCL (vinculin): score 0.48; GENOMICS_ENGLAND; 0 papers
- CSRP3 (cysteine and glycine rich protein 3): score 0.47; GENOMICS_ENGLAND; 0 papers
- ACTC1 (actin alpha cardiac muscle 1): score 0.46; GENOMICS_ENGLAND; 0 papers
- DSG2 (desmoglein 2): score 0.46; GENOMICS_ENGLAND; 0 papers
- DSC2 (desmocollin 2): score 0.45; GENOMICS_ENGLAND; 0 papers
- TPM1 (tropomyosin 1): score 0.45; GENOMICS_ENGLAND; 0 papers
- GLA (galactosidase alpha): score 0.44; GENOMICS_ENGLAND; 0 papers
- MYL2 (myosin light chain 2): score 0.44; GENOMICS_ENGLAND; 0 papers
- RYR2 (ryanodine receptor 2): score 0.44; GENOMICS_ENGLAND; 0 papers
- RBM20 (RNA binding motif protein 20): score 0.44; GENOMICS_ENGLAND; 0 papers
- MYPN (myopalladin): score 0.43; GENOMICS_ENGLAND; 0 papers
- NEXN (nexilin F-actin binding protein): score 0.43; GENOMICS_ENGLAND; 0 papers
- POLG (DNA polymerase gamma, catalytic subunit): score 0.42; GENOMICS_ENGLAND; 0 papers
- SGCB (sarcoglycan beta): score 0.42; CTD; 1 papers
- TMEM43 (transmembrane protein 43): score 0.42; GENOMICS_ENGLAND; 0 papers
- JUP (junction plakoglobin): score 0.41; GENOMICS_ENGLAND; 0 papers
- MYL3 (myosin light chain 3): score 0.41; GENOMICS_ENGLAND; 0 papers
- MYOT (myotilin): score 0.41; CTD; 1 papers
- LDB3 (LIM domain binding 3): score 0.41; GENOMICS_ENGLAND; 0 papers
- JPH2 (junctophilin 2): score 0.41; GENOMICS_ENGLAND; 0 papers
- EPG5 (ectopic P-granules 5 autophagy tethering factor): score 0.41; CTD; 1 papers
- AGT (angiotensinogen): score 0.40; CTD; 1 papers
- ABCC9 (ATP binding cassette subfamily C member 9): score 0.40; GENOMICS_ENGLAND; 0 papers
- MYH6 (myosin heavy chain 6): score 0.38; GENOMICS_ENGLAND; 0 papers
- SCN5A (sodium voltage-gated channel alpha subunit 5): score 0.38; GENOMICS_ENGLAND; 0 papers
- SCO2 (synthesis of cytochrome C oxidase 2): score 0.38; CTD; 1 papers
- GAA (alpha glucosidase): score 0.36; GENOMICS_ENGLAND; 1 papers
- CAV3 (caveolin 3): score 0.35; GENOMICS_ENGLAND; 0 papers
- IL6 (interleukin 6): score 0.35; CTD; 1 papers
- MAPK3 (mitogen-activated protein kinase 3): score 0.35; CTD; 1 papers
- SLC22A5 (solute carrier family 22 member 5): score 0.35; GENOMICS_ENGLAND; 1 papers
- SOD2 (superoxide dismutase 2): score 0.35; CTD; 1 papers
- TNNC1 (troponin C1, slow skeletal and cardiac type): score 0.35; GENOMICS_ENGLAND; 0 papers
- CAT (catalase): score 0.34; CTD; 1 papers
- IL1B (interleukin 1 beta): score 0.34; CTD; 1 papers
- LPL (lipoprotein lipase): score 0.34; CTD; 1 papers
- STAT3 (signal transducer and activator of transcription 3): score 0.34; CTD; 2 papers
- HGF (hepatocyte growth factor): score 0.33; CTD; 2 papers
- PTPN11 (protein tyrosine phosphatase non-receptor type 11): score 0.33; GENOMICS_ENGLAND; 2 papers
- ATF3 (activating transcription factor 3): score 0.32; CTD; 1 papers
- FKTN (fukutin): score 0.32; GENOMICS_ENGLAND; 0 papers
- IL1A (interleukin 1 alpha): score 0.32; CTD; 1 papers
- NDUFS2 (NADH:ubiquinone oxidoreductase core subunit S2): score 0.32; CTD; 1 papers
- PRKAA2 (protein kinase AMP-activated catalytic subunit alpha 2): score 0.32; CTD; 1 papers
- MAPK1 (mitogen-activated protein kinase 1): score 0.32; CTD; 1 papers
- PSEN1 (presenilin 1): score 0.32; CTD; 1 papers
- ANKRD1 (ankyrin repeat domain 1): score 0.32; GENOMICS_ENGLAND; 0 papers
- TMEM70 (transmembrane protein 70): score 0.32; CTD; 1 papers
- ACTN2 (actinin alpha 2): score 0.31; GENOMICS_ENGLAND; 0 papers
- PARP1 (poly(ADP-ribose) polymerase 1): score 0.31; CTD; 1 papers
- ADRB2 (adrenoceptor beta 2): score 0.31; CTD; 1 papers
- AKT1 (AKT serine/threonine kinase 1): score 0.31; CTD; 1 papers
- FASLG (Fas ligand): score 0.31; CTD; 2 papers
- CASQ2 (calsequestrin 2): score 0.31; GENOMICS_ENGLAND; 0 papers
- CBR1 (carbonyl reductase 1): score 0.31; CTD; 1 papers
- MAPK14 (mitogen-activated protein kinase 14): score 0.31; CTD; 1 papers
- EDN1 (endothelin 1): score 0.31; CTD; 1 papers
- IL4 (interleukin 4): score 0.31; CTD; 1 papers
- ITGB1 (integrin subunit beta 1): score 0.31; CTD; 1 papers
- NDUFV2 (NADH:ubiquinone oxidoreductase core subunit V2): score 0.31; CTD; 1 papers
- OLR1 (oxidized low density lipoprotein receptor 1): score 0.31; CTD; 1 papers
- MAP2K1 (mitogen-activated protein kinase kinase 1): score 0.31; GENOMICS_ENGLAND; 0 papers
- RAF1 (Raf-1 proto-oncogene, serine/threonine kinase): score 0.31; GENOMICS_ENGLAND; 0 papers
- RIT1 (Ras like without CAAX 1): score 0.31; GENOMICS_ENGLAND; 0 papers
- SOS1 (SOS Ras/Rac guanine nucleotide exchange factor 1): score 0.31; GENOMICS_ENGLAND; 0 papers
- TLR2 (toll like receptor 2): score 0.31; CTD; 1 papers
- TCAP (titin-cap): score 0.31; GENOMICS_ENGLAND; 0 papers
- LIMS2 (LIM zinc finger domain containing 2): score 0.31; GENOMICS_ENGLAND; 1 papers
- ADCY5 (adenylate cyclase 5): score 0.30; CTD; 2 papers
- ADCYAP1 (adenylate cyclase activating polypeptide 1): score 0.30; CTD; 1 papers
- ADORA2A (adenosine A2a receptor): score 0.30; CTD; 1 papers
- GRK2 (G protein-coupled receptor kinase 2): score 0.30; CTD; 1 papers
- APP (amyloid beta precursor protein): score 0.30; CTD; 1 papers
- FAS (Fas cell surface death receptor): score 0.30; CTD; 3 papers
- AQP2 (aquaporin 2): score 0.30; CTD; 1 papers
- AVP (arginine vasopressin): score 0.30; CTD; 1 papers
- AVPR2 (arginine vasopressin receptor 2): score 0.30; CTD; 1 papers
- BDKRB2 (bradykinin receptor B2): score 0.30; CTD; 1 papers
- BRAF (B-Raf proto-oncogene, serine/threonine kinase): score 0.30; GENOMICS_ENGLAND; 0 papers
- CS (citrate synthase): score 0.30; CTD; 1 papers
- CYP2C9 (cytochrome P450 family 2 subfamily C member 9): score 0.30; CTD; 1 papers
- DTNA (dystrobrevin alpha): score 0.30; GENOMICS_ENGLAND; 0 papers
- EPO (erythropoietin): score 0.30; CTD; 4 papers
- HRAS (HRas proto-oncogene, GTPase): score 0.30; GENOMICS_ENGLAND; 0 papers
- HSPD1 (heat shock protein family D (Hsp60) member 1): score 0.30; CTD; 1 papers
- HSPE1 (heat shock protein family E (Hsp10) member 1): score 0.30; CTD; 1 papers
- KRAS (KRas proto-oncogene, GTPase): score 0.30; GENOMICS_ENGLAND; 0 papers
- LAMA4 (laminin subunit alpha 4): score 0.30; GENOMICS_ENGLAND; 0 papers
- LDHA (lactate dehydrogenase A): score 0.30; CTD; 1 papers
- MAPT (microtubule associated protein tau): score 0.30; CTD; 1 papers
- MAP3K5 (mitogen-activated protein kinase kinase kinase 5): score 0.30; CTD; 1 papers
- MT-CO1 (mitochondrially encoded cytochrome c oxidase I): score 0.30; CTD; 1 papers
- NPPB (natriuretic peptide B): score 0.30; CTD; 2 papers
- NRAS (NRAS proto-oncogene, GTPase): score 0.30; GENOMICS_ENGLAND; 0 papers
- PDK2 (pyruvate dehydrogenase kinase 2): score 0.30; CTD; 1 papers
- POMC (proopiomelanocortin): score 0.30; CTD; 1 papers
- PPARD (peroxisome proliferator activated receptor delta): score 0.30; CTD; 1 papers
- PPP1R1A (protein phosphatase 1 regulatory inhibitor subunit 1A): score 0.30; CTD; 1 papers
- PRKCE (protein kinase C epsilon): score 0.30; CTD; 1 papers
- MAPK11 (mitogen-activated protein kinase 11): score 0.30; CTD; 1 papers
- MAP2K2 (mitogen-activated protein kinase kinase 2): score 0.30; GENOMICS_ENGLAND; 0 papers
- PTGS2 (prostaglandin-endoperoxide synthase 2): score 0.30; CTD; 1 papers
- THPO (thrombopoietin): score 0.30; CTD; 1 papers
- YWHAH (tyrosine 3-monooxygenase/tryptophan 5-monooxygenase activation protein eta): score 0.30; CTD; 1 papers
- NEBL (nebulette): score 0.30; GENOMICS_ENGLAND; 0 papers
- PDLIM3 (PDZ and LIM domain 3): score 0.30; GENOMICS_ENGLAND; 0 papers
- MYOZ2 (myozenin 2): score 0.30; GENOMICS_ENGLAND; 0 papers
- RHOJ (ras homolog family member J): score 0.30; CTD; 1 papers
- GATAD1 (GATA zinc finger domain containing 1): score 0.30; GENOMICS_ENGLAND; 0 papers
- REEP1 (receptor accessory protein 1): score 0.30; GENOMICS_ENGLAND; 1 papers
- TRIM63 (tripartite motif containing 63): score 0.30; CTD; 1 papers
- MYOCD (myocardin): score 0.30; GENOMICS_ENGLAND; 1 papers

Disease: Cardiomyopathies
UMLS: C0878544
